TAF1 (TATA-box binding protein associated factor 1)
Homo sapiens, RegNetwork

Targets (785):
AAGAB, ABCB6, ABHD17B, ACP2, ACSL3, ACTR5, ADAT2, ADIRF, ADM, AFF1, AGPAT4, AJUBA, AKR1C1, AKR1C3, ALG1, ALG3, AMD1, AMOTL2, ANKRD30BL, ANP32E, AP1G1, APLP2, APMAP, APOH, AR,
ARFGEF2, ARID1A, ARL4A, ARL6IP1, ARMC6, ARRDC3, ARRDC3-AS1, ASCL1, ASF1A, ASF1B, ASGR1, ASPSCR1, ATAD2, ATF3, ATF4, ATP5F1B, ATP5MF, ATPSCKMT, ATRAID, ATXN7L2, AZIN1, B2M, B3GNT2, BCL2L11, BCL2L13,
BCLAF1, BCR, BIRC6, BKGD, BMS1, BMS1P4, BRCA1, BRD2, BRIX1, BRMS1, BTG1, C2CD4B, C3, CA5A, CADM1, CALM1, CALM2, CAPG, CAPN2, CAPS, CAPZA1, CARD8, CASP14, CBX5, CCDC116,
CCDC137, CCDC43, CCDC59, CCDC88A, CCL14, CCNA2, CCNC, CCND1, CCNL1, CCT4, CCT5, CCT7, CD19, CD44, CD59, CD7, CD74, CDH11, CDKN1A, CEACAM1, CEP68, CES1, CHCHD7, CHD2, CHDH,
CHKA, CIAPIN1, CITED2, CKM, CKS2, CLEC17A, CLIC1, CLTC, CNNM3, CNPY4, COG4, COG8, COL1A1, COL4A2, COL6A1, COMT, COPS4, COQ9, COX7B, CPN2, CRKL, CRLS1, CSAG1, CSDE1, CSNK2B,
CTAG2, CTH, CTNNB1, CUTALP, CXCL16, CXCR3, CYCS, DCAF6, DCAF8, DCAKD, DCN, DDI2, DDIT4, DDX1, DDX39B, DDX5, DDX50, DDX6, DGCR8, DHCR24, DLK1, DMTF1, DNAJA3, DNAJC9, DOHH,
DOK7, DPEP1, DPM1, DTD2, DYNC1H1, E2F3, EBI3, ECD, ECE1, EDF1, EEF1A1, EEF1G, EEF2, EIF1, EIF2B4, EIF3A, EIF3D, EIF4A2, EIF4A3, EIF4G2, EIF5, ELMOD3, ELN, EMC9, ENO1,
EPB41L2, ERBB3, ERI2, ERMARD, ERN1, ERRFI1, ETFA, ETFB, ETV5, EWSR1, FABP3, FADS3, FAM117A, FAM53C, FAM78A, FARP2, FASN, FBXO28, FBXO31, FGL1, FJX1, FNBP4, FOS, FRG1BP, FRMD6,
FTCD, FUS, FUT5, FUT6, FXYD1, GABPB1, GABPB1-IT1, GADD45A, GADD45B, GAS5, GBA1LP, GFI1B, GGA2, GLTPD2, GMDS, GNAS, GNB1L, GNGT2, GP1BB, GPANK1, GPKOW, GPR132, GPR18, GPR183, GPR37,
GPT2, GPX2, GPX4, GTF2A1, GTF2B, GTF2F1, GTF2H2, GTF3C3, H2AC11, H2AC12, H2AC15, H2AC17, H2AC20, H2AC7, H2AX, H2AZ1, H2BC11, H2BC12, H2BC15, H2BC17, H2BC21, H2BC5, H3-3B, H3-4, H3C4,
H4C5, HAAO, HAMP, HAPSTR1, HAUS8, HBS1L, HCFC1, HDLBP, HECTD1, HEPACAM, HIRA, HLA-DMA, HLA-DMB, HLA-DPA1, HLA-DPB1, HLA-DQA1, HLA-DQA2, HLA-DQB1, HLA-DRA, HLA-DRB1, HMGB1, HMGB2, HNRNPA0, HNRNPA1, HNRNPA1P10,
HNRNPA2B1, HNRNPC, HNRNPH1, HNRNPH3, HNRNPK, HNRNPU, HOXD1, HPN, HS3ST3B1, HSF1, HSH2D, HSP90AB1, HSPA1B, HSPA4, HSPA5, HSPD1, HSPE1, HVCN1, ICAM4, ICAM5, ID1, ID2, IER5, IER5L, IL1RN,
IL21R, IL2RG, IL7, INTS5, IPO11, IQCH, IRF2, ITGAL, ITGB1BP1, ITPR1, JMJD1C, JUN, JUNB, KANSL2, KAT6A, KCNQ1OT1, KHDRBS3, KLF5, KLLN, KMT2E, KMT2E-AS1, KNTC1, LAT, LIAS, LINC00910,
LMNA, LRG1, LRIG2, LRP6, LRPPRC, LRRC41, LRRC70, LRSAM1, LSR, LUC7L2, LUZP1, LYZ, MACO1, MAGEA12, MAGEA2, MAGEA3, MAGEC2, MALAT1, MAN1A1, MAN1C1, MAP1LC3B, MAP2K3, MAPK1, MAT2A, MATR3,
MAVS, MCL1, MCU, MDC1, MDM2, MED15, MED18, MED22, METAP2, METTL25, METTL9, MFSD11, MGAT1, MLH1, MMADHC, MOB4, MOCS3, MPC1, MPDU1, MRGPRF, MRPL1, MRPL12, MRPL20, MRPL32, MRPL39,
MRPL40, MRPL48, MRPL58, MRPS10, MRPS18B, MSC, MST1P2, MSX1, MTCH1, MTERF4, MTF2, MTRNR2L1, MTRNR2L2, MTRNR2L8, MVD, MX1, MYEOV, MYL11, MYL2, MYLIP, MYO3B, NABP1, NACA, NARF, NCOA5,
NDUFA7, NDUFAF1, NEAT1, NELFA, NET1, NFKBIA, NGFR, NHERF1, NIP7, NKD1, NKIRAS1, NMT1, NOCT, NOL7, NOM1, NOP53, NOP56, NORAD, NOTUM, NPM1, NR0B2, NR1H3, NRDC, NSL1, NSRP1,
NSUN4, NUCLEOLIN, NUFIP2, NUP214, NUP54, NXF1, NXF3, OAZ1, OGA, OGT, OPTN, OXLD1, PARD6B, PBLD, PCF11, PCIF1, PCK2, PCMT1, PCNA, PCNA-AS1, PDE4D, PDE4DIP, PDE5A, PDIA3, PEBP1,
PEX3, PHF19, PIGL, PIGZ, PIM3, PKM, PLAGL2, PLCD1, PMAIP1, PMF1, PNN, PNRC2, POFUT1, POLH, POLR2A, POLR2J3, POLR2J4, POR, PPIA, PPIL2, PPM1K, PPP1CB, PPP1R10, PPP1R8, PRAME,
PRAME-AS, PRDX1, PRMT5, PRODH2, PRP4K, PRR16, PRRC2A, PSMA2, PSMA7, PSMB9, PSMD5, PSME4, PTEN, PTMA, QRICH1, RAB36, RAB3IL1, RACK1, RAD1, RAD23B, RALY, RANBP1, RASAL3, RB1, RBL1,
RBL2, RBM25, RBM34, RBM39, RBP4, RCC1, RELA, RETSAT, REXO5, RINT1, RMI1, RNASET2, RNF149, RO60, ROCK1P1, RPL10, RPL10A, RPL11, RPL12, RPL13, RPL13A, RPL13AP5, RPL15, RPL17, RPL18,
RPL18A, RPL18AP3, RPL23, RPL23A, RPL24, RPL26, RPL28, RPL29, RPL3, RPL31, RPL35, RPL35A, RPL36, RPL37, RPL37A, RPL38, RPL4, RPL41, RPL5, RPL6, RPL7, RPL7A, RPL7L1, RPL8, RPL9,
RPLP0, RPLP1, RPS10, RPS11, RPS12, RPS15, RPS15A, RPS16, RPS18, RPS2, RPS24, RPS27, RPS28, RPS3, RPS3A, RPS4X, RPS5, RPS6, RPS7, RPS8, RPS9, RPSA, RRBP1, RSRC2, RTL10,
SACK1D, SAR1B, SARAF, SCAND1, SCFD1, SCN8A, SDF2L1, SEC22B, SEC23A, SEC31A, SELENOT, SEPTIN10, SEPTIN2, SEPTIN7, SETD5, SF3B3, SGCA, SHD, SINHCAF, SLC13A3, SLC16A3, SLC30A6, SLC38A2, SLC39A4, SLC39A5,
SLC3A2, SLC4A1, SLC4A8, SLC71A1, SLC7A5P2, SLC9A1, SLTM, SMDT1, SMG1, SNAI3-AS1, SNHG1, SNHG11, SNHG12, SNHG15, SNHG17, SNHG3, SNHG32, SNHG5, SNHG6, SNHG9, SNORA78, SNORD12C, SNORD25, SNORD26, SNORD27,
SNORD55, SNORD74, SNORD95, SNRNP27, SNRPB, SNRPG, SNX17, SNX5, SOAT2, SOCS1, SOD2, SOWAHC, SPG7, SPHK2, SPTSSA, SRC, SRL, SRSF2, SRSF3, SRSF5, SRSF6, SRSF7, SS18L1, ST7L, ST8SIA2,
STAP1, STAT1, STAT5A, STK17B, STMP1, STRIP2, STRN3, STX16, STX5, SUB1, SULT1A1, SULT1A2, SULT1A4, SULT2A1, TAF1, TAF10, TAF11, TAF12, TAF15, TAF1D, TAF2, TAF4, TAF5, TAF6, TAF7,
TAF8, TAF9, TATDN3, TBC1D16, TBCCD1, TBP, TBX3, TFAP2A, THAP7, THAP7-AS1, THBS1, THUMPD3-AS1, TIMM22, TIPARP, TKFC, TKTL1, TM4SF1, TM4SF5, TMA16, TMBIM6, TMEM131, TMEM209, TMEM233, TMEM267, TMEM69,
TNPO3, TOB2, TOP3B, TOPORS, TOR1AIP1, TP53, TPD52L2, TPI1P2, TPRN, TRA2A, TRA2B, TRAPPC2L, TRAPPC6B, TRIB1, TRIM24, TRIM25, TRIM50, TRIM73, TRMT2A, TSC1, TSC22D1, TSPOAP1, TTC19, TUBA1C, TUBB,
TXNDC11, TXNRD1, TXNRD2, TYW5, UBAC1, UBAP2, UBE2D3, UBE2L3, UBE2S, UBL7, UBTF, UBXN11, UCHL1, UCHL5, UCKL1, UQCRH, USP20, UTP11, VPS52, WARS2, WASL, WDR4, WDR43, WDR70, WDR74,
WRAP53, WTAP, XBP1, XPO1, XPO5, YDJC, YWHAE, YWHAG, ZBTB4, ZC3H6, ZC3HC1, ZCCHC7, ZFAND5, ZFAS1, ZKSCAN1, ZMYND8, ZNF143, ZNF175, ZNF207, ZNF253, ZNF280A, ZNF398, ZNF425, ZNF460, ZNF587,
ZNF595, ZNF622, ZNF718, ZNF800, ZNF805, ZNF826P, ZNF93, ZSWIM6, ZSWIM7, ZWILCH
